# negative regulation of protein K63-linked ubiquitination

Organism: Gallus gallus
Source: Gene Ontology annotations
Aspect: biological process
Evidence codes: IEA electronic annotation

Any process that stops, prevents or reduces the frequency, rate or extent of protein K63-linked ubiquitination.

Genes annotated directly (1):
- CEP63 (centrosomal protein 63): involved in, IEA

Identifier: GO:1900045
Synonyms: down regulation of protein K63-linked polyubiquitination; down-regulation of protein K63-linked polyubiquitination; downregulation of protein K63-linked polyubiquitination; inhibition of protein K63-linked polyubiquitination; negative regulation of protein K63-linked polyubiquitination
Parent terms: is a regulation of protein K63-linked ubiquitination; is a negative regulation of protein polyubiquitination
Regulates: negatively regulates protein K63-linked ubiquitination
